Organism: Homo sapiens
Source: miEAA, NPInter mature

microRNAs (28):
hsa-miR-100-3p, hsa-miR-1236-3p, hsa-miR-128-3p, hsa-miR-140-3p, hsa-miR-141-3p, hsa-miR-144-3p, hsa-miR-149-3p, hsa-miR-21-3p, hsa-miR-22-3p, hsa-miR-26a-1-3p, hsa-miR-26a-2-3p, hsa-miR-323a-3p, hsa-miR-342-3p, hsa-miR-377-3p, hsa-miR-384, hsa-miR-4284, hsa-miR-500a-3p, hsa-miR-516a-3p, hsa-miR-516b-3p, hsa-miR-548c-3p, hsa-miR-570-3p, hsa-miR-588, hsa-miR-590-3p, hsa-miR-630, hsa-miR-675-3p,
hsa-miR-767-3p, hsa-miR-892b, hsa-miR-924

microRNA set: NAP1L5
